Organism: Homo sapiens
Source: Probes & Drugs

Targets (5):
- CCK (cholecystokinin): biochemical pActivity 5.92
- CCKAR (cholecystokinin A receptor): antagonist; biochemical pActivity 8.3
- CCKBR (cholecystokinin B receptor): biochemical pActivity 9.24
- KMT2A (lysine methyltransferase 2A): biochemical pActivity 4.5
- MEN1 (menin 1): biochemical pActivity 4.5

Compound: LINTITRIPT
